lymphatic system disease
Mus musculus, Rat Genome Database disease ontology annotations

An immune system disease that is located in the lymphatic system.

Identifier: DOID:75
Synonyms: disease of lympoid system; disorder of lymphatic system; disorder of lymph node and lymphatics; disorder of lymphoid system; lymphangiopathy; lymphatic disease
Parent terms: is a immune system disease; is a Hemic and Lymphatic Diseases
Child terms with annotated genes: lymphatic system cancer (5213); Hennekam syndrome (3); lymphoproliferative syndrome (1828); filariasis (7); splenic disease (103); histiocytosis (38); lymphedema (44); thymus gland disease (4100); Lymphatic Metastasis (160); Lymphatic Abnormalities (36); Lymphangiectasis (5); CLAPO Syndrome (1); lymph node disease (59)
Further genes annotated only to more specific terms: 5493
Evidence codes: IAGP association of genotype and phenotype

Genes annotated directly (1):
- Lgmn (legumain): IAGP from MouseDO
